# ZNF865 (zinc finger protein 865)

Organism: Homo sapiens
Source: ChEA3 tissue library, prostate
Content: genes co-expressed with the factor in samples of this tissue

Co-expressed genes (300):
ZNF628, SCAF1, SETD1A, ZNF579, CNOT3, SLC2A4RG, PRR12, MRTFA, ATXN2L, AP2A1, FBRSL1, KHSRP, HCFC1, REXO1, MED25, ZC3H4, MAP2K7, RAVER1, SH3GL1, CASKIN2, BCL9L, NDOR1, ZNF768, MAP3K11, FIZ1,
MAP1S, CENPB, PRKACA, CHERP, FBRS, SP2, CIC, AKT1S1, RAB11B, SART1, TGFB1, LAMA5, HNRNPUL1, PPDPF, TMEM259, CDC42EP1, MTSS2, SLC38A12, RNF44, ERF, CEP170B, ZNF787, INPP5E, OGFR, CACTIN,
CCDC97, CTDP1, ANAPC2, PPP6R1, BORCS8-MEF2B, MTA1, UBALD1, STRN4, RABL6, INTS1, MEX3D, RARA, POM121, DOHH, NUP62, CSNK1G2, GLI4, PRRC2A, LMF2, NFIX, ZFP41, SIX5, CAPN15, NACC1, CC2D1A,
SCRIB, ATP13A1, IER5L, TTYH3, ANKRD9, CABLES2, PRKCSH, CARD19, PNPLA2, GSK3A, DVL3, SBF1, WIZ, WDR81, ACTN4, GATAD2A, TAF4, NR2F6, GLIS2, DOT1L, NCOR2, INAFM1, ZNF777, UPF1, FZR1,
MED15, RNF10, ZNF282, PRR14, MAPK7, MIGA2, ZC3H3, IRF2BP1, PTBP1, PIAS4, GNA11, RPTOR, TBC1D10B, PLXNB2, DHX38, SF3A2, PCNT, PLEKHH3, ABHD17A, ARHGAP33, GRN, ZC3H18, PIP5K1C, ATP6V0C, DDA1,
MYH9, ARAF, EPB41L1, PTPN23, TMEM94, DDRGK1, NRSN2, CTSD, ZDHHC8, TCF3, DNM2, MINK1, PLEC, DAB2IP, MYPOP, MAP2K2, SLC38A10, SIPA1, SPATA2, HGS, LMTK3, MUC7, TAF1C, AXIN1, TNRC18,
RAPGEF1, LRP5, ACD, KMT5C, IKBKG, PCNX3, LIMK1, PPP1R37, BTBD2, ZNF512B, MGAT4B, PCSK1N, ERCC2, TEPSIN, SETD1B, RP11-958N24.1, ZNF598, CDH24, KMT2B, DCAF15, TFE3, NDST1, TYK2, PIEZO1, SAMD10,
EIF3CL, CSNK1E, GMIP, ZMIZ2, ZGPAT, PXN, DGKZ, ATG2A, MRC2, CIZ1, BRMS1, SBNO2, TRMT1, CEP131, USF2, ARMC7, RAB40C, LRFN3, NOTCH1, ZNF316, ATN1, ZNF668, SPINDOC, CMIP, MBOAT7,
TRBV10-3, DUSP8P5, DND1P1, ARHGEF18, RAB1B, TSC22D4, SACK1H, FOXA2, STX10, TAOK2, ZYX, POLM, LSR, TMEM184B, DHX34, DMWD, EPS8L2, NELFB, RANBP3, DRAP1, LSM14B, POLRMT, EVI5L, H2AX, FBXO46,
LIME1, PIGQ, DVL2, FOXP4, PSMF1, BAG6, PCIF1, MEGF8, TMUB1, ULK1, TRBVA, NLGN2, FBXL19, ILF3, RTEL1, PHRF1, AGRN, EPN1, ZNF746, MED26, CTB-50L17.10, FBXW5, GMEB2, KLC2, BRAT1,
RIPOR1, VAV2, ANO8, POLR2A, MAP3K10, CCDC124, SPATC1L, PKD1P1, HNRNPM, CAMSAP3, CDKN2A, RFX1, TMEM132A, ZNF385A, CPSF1, RUSC2, SLC9A3, GPR137, NDST2, MRPL43, LZTR1, GGN, FHOD1, CUEDC1, CA5BP1,
BCAR1, DSTNP1, ABL1, CORO6, FOSL1, RHOT2, DDR1, CDC37, TELO2, PLXNA1, ARHGDIA, IGF2BP2, ARHGEF1, NCLN, CHADL, BICRA, SNAPC4, SNX8, ZER1, ZNF358, SHKBP1, FAAP100, VAC14, TRAF7, NR1H2
